GO term: skeletal muscle hypertrophy
Species: Gallus gallus
Database: Gene Ontology annotations
Description: The enlargement or overgrowth of all or part of an organ due to an increase in size (not length) of individual muscle fibers without cell division. In the case of skeletal muscle cells this happens due to the additional synthesis of sarcomeric proteins and assembly of myofibrils.
Identifier: GO:0014734
Parent terms: is a striated muscle hypertrophy; is a skeletal muscle adaptation
Aspect: biological process
Evidence codes: IEA electronic annotation

Genes annotated directly (1):
- MYOC (myocilin): involved in, IEA
